# TG(24:1(15Z)/22:5(7Z,10Z,13Z,16Z,19Z)/18:3(9Z,12Z,15Z))

Organism: Homo sapiens
Source: Harmonizome dataset HMDB Metabolites of Enzymes
Set type: metabolite
Association: protein-metabolite associations by manual literature curation
Measurement: association by literature curation

Genes (34):
PNLIPRP1, CPT1A, PLB1, CPT1B, MTTP, LIPF, P4HB, APOB, LIPA, APOA5, PNPLA3, LIPC, LIPG, PNLIP, MOGAT1, APOC3, LIPE, CES1, CETP, PNLIPRP2, SLC27A1, CD36, CEL, DGAT1, LPL,
MOGAT2, MOGAT3, APOA4, MGLL, CPT2, APOE, DGAT2, PNPLA4, APOA1

Link: http://www.hmdb.ca/metabolites/HMDB52358
